GO term: proteasome regulatory particle assembly
Species: Homo sapiens
Database: Gene Ontology annotations
Description: The aggregation, arrangement and bonding together of a mature, active proteasome regulatory particle complex.
Identifier: GO:0070682
Synonyms: proteasome regulatory complex assembly
Parent terms: is a proteasome assembly
Aspect: biological process
Evidence codes: IBA biological aspect of ancestor; IDA direct assay; IEA electronic annotation; IMP mutant phenotype

Genes annotated directly (3):
- PSMD5 (proteasome 26S subunit, non-ATPase 5): involved in, IDA PMID:19490896
- PSMD10 (proteasome 26S subunit, non-ATPase 10): involved in, IMP PMID:19490896
- PSMD9 (proteasome 26S subunit, non-ATPase 9): involved in, IMP PMID:19490896; IEA; IBA
